# constant

Organism: Homo sapiens
Source: Harmonizome dataset GeneRIF Biological Term Annotations
Set type: biological term
Association: gene-biological term associations from literature-supported statements describing functions of genes
Measurement: association by literature curation

Genes (141):
- ACO1 (aconitase 1)
- AGMO (alkylglycerol monooxygenase)
- AHCY (adenosylhomocysteinase)
- AKT1 (AKT serine/threonine kinase 1)
- ALB (albumin)
- ALK (ALK receptor tyrosine kinase)
- ANAPC15 (anaphase promoting complex subunit 15)
- APP (amyloid beta precursor protein)
- ARC (activity regulated cytoskeleton associated protein)
- ASGR1 (asialoglycoprotein receptor 1)
- BACE1 (beta-secretase 1)
- BAP1 (BRCA1 associated deubiquitinase 1)
- BAX (BCL2 associated X, apoptosis regulator)
- BCL2L1 (BCL2 like 1)
- BRAF (B-Raf proto-oncogene, serine/threonine kinase)
- BRD4 (bromodomain containing 4)
- CALM1 (calmodulin 1)
- CASP3 (caspase 3)
- CCNT1 (cyclin T1)
- CD1A (CD1a molecule)
- CD40 (CD40 molecule)
- CDC20 (cell division cycle 20)
- CDK9 (cyclin dependent kinase 9)
- CFTR (CF transmembrane conductance regulator)
- CHUK (component of inhibitor of nuclear factor kappa B kinase complex)
- CISD1 (CDGSH iron sulfur domain 1)
- CLEC7A (C-type lectin domain containing 7A)
- CRYAA (crystallin alpha A)
- CRYAB (crystallin alpha B)
- CRYGS (crystallin gamma S)
- CTSK (cathepsin K)
- CXADR (CXADR cell adhesion molecule)
- CYP7A1 (cytochrome P450 family 7 subfamily A member 1)
- DDIT4 (DNA damage inducible transcript 4)
- DIO2 (iodothyronine deiodinase 2)
- DSG3 (desmoglein 3)
- EGFR (epidermal growth factor receptor)
- EPO (erythropoietin)
- ERBB2 (erb-b2 receptor tyrosine kinase 2)
- ERG (ETS transcription factor ERG)
- ESR1 (estrogen receptor 1)
- F10 (coagulation factor X)
- F2 (coagulation factor II, thrombin)
- F5 (coagulation factor V)
- F8 (coagulation factor VIII)
- F8A1 (coagulation factor VIII associated 1)
- FADD (Fas associated via death domain)
- FCER2 (Fc epsilon receptor II)
- FOXO3 (forkhead box O3)
- GHRL (ghrelin and obestatin prepropeptide)
- GIPC1 (GIPC PDZ domain containing family member 1)
- GJD3 (gap junction protein delta 3)
- GLRX (glutaredoxin)
- GNA15 (G protein subunit alpha 15)
- GSN (gelsolin)
- H6PD (hexose-6-phosphate dehydrogenase/glucose 1-dehydrogenase)
- HAMP (hepcidin antimicrobial peptide)
- HBA2 (hemoglobin subunit alpha 2)
- HIF1A (hypoxia inducible factor 1 subunit alpha)
- HPGD (15-hydroxyprostaglandin dehydrogenase)
- HTN3 (histatin 3)
- HTT (huntingtin)
- ICAM1 (intercellular adhesion molecule 1)
- ICOSLG (inducible T cell costimulator ligand)
- IFI16 (interferon gamma inducible protein 16)
- IGF1 (insulin like growth factor 1)
- IGHA1 (immunoglobulin heavy constant alpha 1)
- IGHA2 (immunoglobulin heavy constant alpha 2 (A2m marker))
- IGHD (immunoglobulin heavy constant delta)
- IL18 (interleukin 18)
- IL6 (interleukin 6)
- IREB2 (iron responsive element binding protein 2)
- JAK2 (Janus kinase 2)
- KLRK1 (killer cell lectin like receptor K1)
- LCK (LCK proto-oncogene, Src family tyrosine kinase)
- LEP (leptin)
- LEPR (leptin receptor)
- LGALS1 (galectin 1)
- MAPK1 (mitogen-activated protein kinase 1)
- MAPK3 (mitogen-activated protein kinase 3)
- MAPT (microtubule associated protein tau)
- MCL1 (MCL1 apoptosis regulator, BCL2 family member)
- MEIS1 (Meis homeobox 1)
- MGP (matrix Gla protein)
- MMP2 (matrix metallopeptidase 2)
- MUC2 (mucin 2, oligomeric mucus/gel-forming)
- MYC (MYC proto-oncogene, bHLH transcription factor)
- NCAM1 (neural cell adhesion molecule 1)
- NCOR2 (nuclear receptor corepressor 2)
- NFATC1 (nuclear factor of activated T cells 1)
- NTRK2 (neurotrophic receptor tyrosine kinase 2)
- NTSR1 (neurotensin receptor 1)
- OCLN (occludin)
- ORAI1 (ORAI calcium release-activated calcium modulator 1)
- ORAI2 (ORAI calcium release-activated calcium modulator 2)
- ORAI3 (ORAI calcium release-activated calcium modulator 3)
- PAK3 (p21 (RAC1) activated kinase 3)
- PARP1 (poly(ADP-ribose) polymerase 1)
- PGR (progesterone receptor)
- PIGR (polymeric immunoglobulin receptor)
- PIK3CG (phosphatidylinositol-4,5-bisphosphate 3-kinase catalytic subunit gamma)
- PIN1 (peptidylprolyl cis/trans isomerase, NIMA-interacting 1)
- PLEC (plectin)
- PRDX3 (peroxiredoxin 3)
- PRMT1 (protein arginine methyltransferase 1)
- PRMT6 (protein arginine methyltransferase 6)
- RAE1 (ribonucleic acid export 1)
- RPL11 (ribosomal protein L11)
- RPS16 (ribosomal protein S16)
- RUNX1 (RUNX family transcription factor 1)
- SELP (selectin P)
- SERPINE1 (serpin family E member 1)
- SLC12A1 (solute carrier family 12 member 1)
- SLC2A4 (solute carrier family 2 member 4)
- SMAD2 (SMAD family member 2)
- SNCA (synuclein alpha)
- SOD1 (superoxide dismutase 1)
- SOD2 (superoxide dismutase 2)
- SPARC (secreted protein acidic and cysteine rich)
- SQSTM1 (sequestosome 1)
- STIM1 (stromal interaction molecule 1)
- STIM2 (stromal interaction molecule 2)
- SUOX (sulfite oxidase)
- TARDBP (TAR DNA binding protein)
- TF (transferrin)
- TFR2 (transferrin receptor 2)
- TGFB1 (transforming growth factor beta 1)
- TJP1 (tight junction protein 1)
- TLR2 (toll like receptor 2)
- TNF (tumor necrosis factor)
- TNFSF13B (TNF superfamily member 13b)
- TP53 (tumor protein p53)
- TRA (T cell receptor alpha locus)
- TRAC (T cell receptor alpha constant)
- TRB (T cell receptor beta locus)
- TRG (T cell receptor gamma locus)
- TRPC1 (transient receptor potential cation channel subfamily C member 1)
- TRPC4 (transient receptor potential cation channel subfamily C member 4)
- TXN (thioredoxin)
- VEGFA (vascular endothelial growth factor A)
- VKORC1 (vitamin K epoxide reductase complex subunit 1)
